# stereocilium tip

Organism: Homo sapiens
Source: Gene Ontology annotations
Aspect: cellular component
Evidence codes: IBA biological aspect of ancestor; IEA electronic annotation; ISS sequence or structural similarity

A distinct compartment at the tip of a stereocilium, distal to the site of attachment to the apical cell surface. It consists of a dense matrix bridging the barbed ends of the stereocilium actin filaments with the overlying plasma membrane, is dynamic compared to the shaft, and is required for stereocilium elongation.

Genes annotated directly (9):
- ESPN (espin): is active in, IBA | located in, ISS
- ESPNL (espin like): is active in, IBA | located in, ISS; IEA
- MYO3A (myosin IIIA): is active in, IBA | located in, ISS
- MYO3B (myosin IIIB): is active in, IBA | located in, ISS; IEA
- PDZD7 (PDZ domain containing 7): is active in, IBA
- STRC (stereocilin): is active in, IBA | located in, ISS; IEA
- STRCP1 (stereocilin pseudogene 1): is active in, IBA
- USH1C (USH1 protein network component harmonin): is active in, IBA
- WHRN (whirlin): is active in, IBA | located in, ISS; IEA | part of, ISS

Genes annotated directly: located in, IEA (6):
EPS8, LHFPL5, NHERF1, PKHD1L1, TMC1, TMC2

Genes annotated directly: located in, ISS; IEA (5):
CDC14A, CEACAM16, EPS8L2, HOMER2, MORN4

Identifier: GO:0032426
Parent terms: is a cellular anatomical structure; part of stereocilium
